Factor: CBFB (core-binding factor subunit beta)
Organism: Homo sapiens
Source: GTRD 20.06 (part 1 of 2)
Method: at least one ChIP-seq meta-cluster of the factor in the promoter, -1000 to +100 bp from the transcription start site

Bound genes (4250):
AAAS, AARS1, AARS2, AARSD1, AASDH, ABCA2, ABCB9, ABCD4, ABHD13, ABHD17B, ABHD18, ABHD2, ABHD5, ABI1, ABITRAM, ABL1, ABLIM1, AC002470.1, AC004803.1, AC004908.2, AC005342.1, AC005696.1, AC005757.1, AC005920.1, AC006581.1,
AC007029.1, AC007250.1, AC007384.1, AC007513.1, AC007610.2, AC007950.2, AC007991.2, AC008280.3, AC008507.2, AC008686.1, AC008764.7, AC009126.1, AC009133.4, AC009961.1, AC010271.2, AC010654.1, AC011450.1, AC011731.1, AC011815.1, AC012313.9, AC012615.1, AC013394.1, AC013565.3, AC015795.1, AC015802.4,
AC016738.1, AC016773.1, AC016831.1, AC018755.1, AC020765.2, AC020910.5, AC020978.5, AC021594.2, AC022146.2, AC022182.1, AC022784.6, AC023389.1, AC025031.4, AC026191.1, AC034102.3, AC044802.2, AC053503.5, AC068196.1, AC068205.2, AC069213.1, AC073263.2, AC073389.1, AC073842.2, AC073896.4, AC079305.1,
AC083880.1, AC091271.1, AC092068.1, AC092120.1, AC092336.1, AC092944.1, AC093249.2, AC093484.2, AC093503.2, AC099541.1, AC103591.3, AC103724.3, AC104365.3, AC106028.2, AC107074.1, AC108058.1, AC108463.2, AC110769.2, AC112219.2, AC114271.1, AC114956.1, AC114956.3, AC118553.1, AC120024.1, AC127002.2,
AC134349.1, AC137630.3, AC139530.1, AC145285.3, AC243960.1, AC245014.3, AC245052.1, AC246787.2, ACAA1, ACAD9, ACADM, ACBD5, ACCS, ACIN1, ACLY, ACOT8, ACOX1, ACOXL, ACOXL-AS1, ACP2, ACP5, ACSL1, ACSL3, ACSS1, ACTB,
ACTG1, ACTN1, ACTR2, ACTR3, ACTR6, ACYP2, ADAM15, ADAM17, ADAM9, ADAMTS7P4, ADAP1, ADAR, ADARB2, ADAT3, ADCY4, ADCY7, ADGRE3, ADGRF3, ADGRG1, ADGRG5, ADH5, ADIPOR2, ADK, ADNP, ADPRM,
ADPRS, ADRM1, ADSL, AFF1, AFF3, AFG2B, AFMID, AGA, AGBL3, AGBL5, AGBL5-AS1, AGL, AGO3, AGPAT3, AHCTF1, AHI1, AHNAK, AHSA1, AHSA2P, AK5, AKAP1, AKAP1-DT, AKAP11, AKAP13, AKAP3,
AKAP7, AKAP8, AKAP8L, AKR1B1, AKR1B15, AL008718.2, AL031123.2, AL031432.3, AL031665.2, AL034428.1, AL050403.2, AL078612.1, AL118558.3, AL121845.4, AL133551.1, AL136146.2, AL137802.2, AL137856.1, AL138831.2, AL139099.4, AL158817.1, AL160004.1, AL160291.1, AL162258.2, AL353708.3,
AL355076.2, AL355297.3, AL356488.2, AL358933.1, AL359711.2, AL359878.1, AL360012.1, AL365434.1, AL391863.2, AL590787.1, AL596094.1, AL627171.1, AL662844.4, AL669970.2, AL691403.2, AL731577.2, AL732314.6, ALG1, ALG10B, ALG3, ALKBH1, ALKBH3, AMBRA1, AMER1, AMPD2,
AMPD3, AMZ2, AMZ2P1, ANAPC1, ANAPC15, ANAPC16, ANAPC5, ANG, ANGPTL6, ANKFY1, ANKLE2, ANKRD13A, ANKRD13C, ANKRD13C-DT, ANKRD13D, ANKRD26, ANKRD46, ANKRD54, ANKRD55-AS1, ANKS6, ANO10, ANP32A, ANP32E, ANPEP, ANXA11,
ANXA6, AOAH, AOPEP, AP000757.2, AP000769.2, AP000786.1, AP001107.2, AP001107.5, AP001160.3, AP001178.1, AP001189.4, AP001189.5, AP001267.1, AP001269.4, AP001469.3, AP002856.3, AP003119.1, AP003419.3, AP004609.3, AP005273.1, AP005329.3, AP005482.2, AP2A2, AP2B1, AP3M1,
AP3M2, AP3S1, AP4S1, AP5M1, APBB1, APC, APLP2, APOBEC3B, APOBEC3C, APOBEC3D, APOBR, APOLD1, APOO, APOOL, APTX, ARAP1, ARCN1, ARF3, ARF4, ARFIP1, ARFIP2, ARFRP1, ARGLU1, ARHGAP27P1-BPTFP1-KPNA2P3, ARHGAP30,
ARHGAP31-AS1, ARHGAP45, ARHGEF1, ARHGEF11, ARID1A, ARID1B, ARID3B, ARID4A, ARID5A, ARIH1, ARIH2, ARK2N, ARL14EP, ARL15, ARL5A, ARL5B, ARL6IP5, ARLNC1, ARMC1, ARMC5, ARMC9, ARMH3, ARMH4, ARPC4, ARPC4-TTLL3,
ARPC5L, ARRDC3, ARV1, ASAP1, ASB1, ASCC1, ASH1L, ASH2L, ASNS, ASPSCR1, ASXL1, ATAD2, ATAD2B, ATAD5, ATF1, ATF2, ATF3, ATF4, ATF6, ATF6-DT, ATF7, ATF7-NPFF, ATF7IP2, ATG101, ATG12,
ATG16L2, ATG3, ATG4C, ATG5, ATG7, ATL2, ATM, ATP13A1, ATP13A4, ATP1A1, ATP1A1-AS1, ATP2A2, ATP2B4, ATP2C1, ATP5F1B, ATP5F1C, ATP5F1E, ATP5IF1, ATP5MC1, ATP5MC2, ATP5MC3, ATP5MF, ATP5MF-PTCD1, ATP5MG, ATP5MK,
ATP5PB, ATP6V0A1, ATP6V0D1, ATP6V0D1-DT, ATP8B1-AS1, ATP9B, ATR, ATRX, ATXN1L, ATXN2L, AUP1, AURKAIP1, AVL9, AZIN1, B3GALNT2, B3GAT3, B9D1, BABAM1, BACC1, BANF1, BANK1, BANP, BATF, BAZ1A, BAZ1A-AS1,
BAZ2A, BBC3, BBS10, BCAS2, BCAS3, BCDIN3D, BCL2A1, BCL2L12, BCL3, BCL9L, BCLAF1, BCORL1, BCS1L, BDNF-AS, BDP1, BECN1, BEGAIN, BFAR, BFSP2, BHLHE40-AS1, BICRA, BICRA-AS2, BICRAL, BIN1, BIN2,
BIRC2, BIRC3, BIRC5, BKGD, BLK, BLM, BLNK, BLZF1, BMS1, BMS1P4, BMS1P4-AGAP5, BNIP1, BOD1L1, BOLA1, BORCS8, BPGM, BPI, BRCA2, BRD2, BRIP1, BRIX1, BRK1, BRPF1, BRPF3, BSG,
BST2, BTBD10, BTF3, BTG1, BTG2, BTG2-DT, BTK, BTLA, BTRC, BUB1, BUB1B, BUB3, BUD13, BUD13-DT, BUD31, BX284668.6, BX323046.1, BYSL, BZW1, BZW1-AS1, C11orf21, C11orf24, C11orf68, C11orf98, C12orf43,
C12orf57, C12orf60, C12orf76, C14orf119, C14orf93, C16orf54, C17orf75, C19orf38, C19orf48P, C19orf53, C1GALT1, C1orf52, C1orf74, C1RL, C1RL-AS1, C2CD5, C2orf42, C3orf38, C3orf86P, C5orf22, C5orf24, C5orf34, C6orf120, C6orf62, C6orf89,
C9orf85, CAAP1, CAB39, CACNA1A, CACNA2D4, CACTIN, CALCOCO2, CALM1, CALR, CAMSAP2, CAMTA1, CAND1, CAP1, CAPRIN1, CAPS2, CAPZA2, CAPZB, CARD8, CARF, CARMIL1, CARS2, CASC3, CASP3, CASP8, CBFA2T3,
CBFB, CBLL1, CBX3, CBX5, CCDC102A, CCDC12, CCDC13, CCDC134, CCDC14, CCDC142, CCDC15, CCDC159, CCDC174, CCDC25, CCDC30, CCDC43, CCDC59, CCDC69, CCDC77, CCDC88A, CCDC9, CCDC90B, CCDC97, CCL15, CCL22,
CCL3, CCL3-AS1, CCL3L3, CCM2, CCNC, CCND2, CCND3, CCNE1, CCNE2, CCNJ, CCNK, CCNT2, CCPG1, CCR5, CCR7, CCT2, CCT3, CCT7, CCT8, CCZ1B, CCZ1P1, CD101, CD164, CD22, CD244,
CD28, CD2BP2, CD34, CD36, CD37, CD40, CD48, CD55, CD58, CD69, CD72, CD74, CD79A, CD86, CDADC1, CDC16, CDC20, CDC20-DT, CDC25C, CDC37L1, CDC37L1-DT, CDC42, CDC42BPA, CDC42SE1, CDC6,
CDCA5, CDCA7, CDH13-AS2, CDIN1, CDIP1, CDK1, CDK11A, CDK12, CDK13, CDKAL1, CDKN1A, CDKN2AIP, CDKN2C, CDPF1, CEACAM21, CEBPG, CENPA, CENPO, CENPQ, CENPT, CENPU, CEP120, CEP128, CEP170, CEP295,
CEP44, CEP57, CEP78, CEP95, CERS5, CES2, CETN3, CETN3-AS1, CFAP20, CFAP276, CFAP52, CFAP53, CFAP61, CFAP69, CFAP70, CFL1, CFLAR, CFP, CGAS, CGGBP1, CGRRF1, CHAC2, CHAF1A, CHCHD1, CHCHD2,
CHCHD3, CHCHD7, CHD1, CHD2, CHD4, CHD8, CHFR, CHI3L2, CHIC2, CHILL1, CHIT1, CHMP1A, CHMP1B, CHMP2B, CHMP3, CHP1, CHPF2, CHST11, CHSY1, CHUK, CHURC1, CHURC1-FNTB, CIAO1, CIAO2B, CIAPIN1,
CIITA, CIP2A, CIRBP, CIROZ, CITED2, CKAP2, CKAP2-DT, CKAP5, CKMT2-AS1, CKS2, CLASP1, CLASP2, CLCF1, CLDN14, CLDN4, CLDND2, CLEC16A, CLEC2D, CLIC1, CLIC5, CLIP2, CLK3, CLN3, CLNS1A, CLPTM1,
CLTA, CLTC, CLUH, CMTM6, CMTR1, CNBD2, CNBP, CNDP2, CNEP1R1, CNIH1, CNIH2, CNOT1, CNOT2, CNPY2, CNPY4, CNTRL, COA1, COA5, COA6, COA6-AS1, COASY, COG4, COG8, COIL, COL9A2,
COMMD1, COMMD10, COMMD2, COMMD4, COMMD6, COPB1, COPB2, COPB2-DT, COPG1, COPS4, COPS7B, COPS8, COPS8-DT, COPZ1, COQ4, COQ5, COQ8A, COQ9, CORO1A, CORO6, CORO7, COX10, COX10-DT, COX11, COX15,
COX16, COX20, COX5A, COX6C, COX7A2, COX7A2L, COX7B, COXFA4, CPAMD8, CPEB2, CPEB2-DT, CPLANE2, CPLX1, CPNE1, CPNE2, CPSF2, CPT2, CREB1, CREBL2, CREBZF, CRK, CRNKL1, CROCCP2, CRTC3-AS1, CRYZ,
CSKMT, CSNK1D, CSRNP2, CST3, CST7, CSTF3, CSTF3-DT, CTDSPL2, CTNNB1, CTNNBL1, CTSC, CTSZ, CTTN, CUL2, CUL3, CUTC, CWC27, CWF19L1, CWF19L2, CXCR3, CXCR4, CXorf58, CXXC4, CXXC4-AS1, CYB561A3,
CYB5B, CYB5D2, CYB5R4, CYB5R5, CYCS, CYP20A1, CYP26A1, CYP2E1, CYP51A1-AS1, CYTH2, CYTH4, CYTIP, DAB1, DAB2IP, DAD1, DALRD3, DANCR, DAXX, DBF4B, DBN1, DBNDD1, DBNL, DBR1, DCAF11, DCAF16,
DCAF6, DCAKD, DCK, DCP1B, DCP2, DCPH1, DCTN1, DCTN2, DCTN5, DCUN1D4, DDHD1, DDIT3, DDIT4, DDX19A, DDX19A-DT, DDX19B, DDX21, DDX24, DDX27, DDX31, DDX3X, DDX47, DDX5, DDX50, DDX51,
DDX59, DDX6, DDX60, DEF6, DEF8, DENND1B, DENND2D, DENND4A, DENR, DEPP1, DERL2, DESI1, DFFA, DGAT1, DGKA, DGUOK, DHFR, DHFR2, DHTKD1, DHX16, DHX29, DHX36, DHX37, DHX9, DIAPH1,
DIAPH1-AS1, DIDO1, DIPK2A, DIXDC1, DKFZP434A062, DLL1, DMC1, DMWD, DNAAF10, DNAAF19, DNAH14, DNAJA1, DNAJA3, DNAJB1, DNAJB11, DNAJB14, DNAJB4, DNAJC2, DNAJC27, DNAJC27-AS1, DNAJC7, DNM1L, DNMT3B, DNTTIP2, DOCK10,
DOHH, DOK2, DOK3, DPF1, DPH5, DPH5-DT, DPM1, DPM2, DPP9, DPY19L3, DPY19L3-DT, DPY19L4, DR1, DRAP1, DRC10, DRG1, DROSHA, DSCAML1, DSE, DSTYK, DTHD1, DTL, DUS2, DUSP1, DUSP11,
DUSP19, DUSP2, DUSP22, DXO, DYM, DYNC1H1, DYNC1I2, DYNC2H1, DYNLL1, DYNLRB2, DYNLT2, DYNLT2B, DYRK1B, DZANK1, DZIP3, E2F3, E2F4, EAF1, EAF2, EBF1, ECD, ECE1-AS1, ECE2, ECI1, ECT2,
EDC3, EDC4, EEA1, EEF1A1, EEF1A1P23, EEF1AKMT2, EEF1G, EEF2, EEIG2, EFCAB7, EFHC1, EFNA5, EFTUD2, EGR2, EHBP1, EHBP1L1, EHD1, EHF, EHMT1, EID2, EIF1, EIF1AD, EIF1B, EIF2A, EIF2AK4,
EIF2B1, EIF2B3, EIF2B4, EIF2B5, EIF2D, EIF2S3, EIF3F, EIF3G, EIF3L, EIF4A1, EIF4A2, EIF4ENIF1, EIF4G3, EIF5A, EIPR1, ELAC2, ELAPOR1, ELF1, ELF2, ELK3, ELK4, ELL3, ELMO2, ELMOD3, ELOVL1,
ELOVL5, ELP1, ELP2, ELP3, EMC1, EMC10, EMC4, EMC7, EMD, EML2, ENC1, ENO1, ENO1-AS1, ENPP2, ENPP3, ENSG00000064489, ENSG00000100101, ENSG00000105793, ENSG00000115239, ENSG00000120709, ENSG00000122043, ENSG00000140650, ENSG00000144785, ENSG00000152926, ENSG00000156273,
ENSG00000159216, ENSG00000163156, ENSG00000166848, ENSG00000167774, ENSG00000169093, ENSG00000170919, ENSG00000171570, ENSG00000174840, ENSG00000181222, ENSG00000181227, ENSG00000181741, ENSG00000186301, ENSG00000196096, ENSG00000196605, ENSG00000197536, ENSG00000197943, ENSG00000200084, ENSG00000202360, ENSG00000203804, ENSG00000206828, ENSG00000212127, ENSG00000214145, ENSG00000214534, ENSG00000215154, ENSG00000216775,
ENSG00000217495, ENSG00000217801, ENSG00000223473, ENSG00000223508, ENSG00000223635, ENSG00000223725, ENSG00000223745, ENSG00000224032, ENSG00000224043, ENSG00000224157, ENSG00000224220, ENSG00000224358, ENSG00000224467, ENSG00000224505, ENSG00000225806, ENSG00000225880, ENSG00000225885, ENSG00000226200, ENSG00000226233, ENSG00000226419, ENSG00000226942, ENSG00000227014, ENSG00000227036, ENSG00000227492, ENSG00000227508,
ENSG00000227540, ENSG00000227775, ENSG00000228144, ENSG00000228265, ENSG00000228274, ENSG00000228293, ENSG00000228327, ENSG00000228616, ENSG00000228624, ENSG00000228639, ENSG00000228801, ENSG00000229097, ENSG00000229388, ENSG00000229782, ENSG00000229862, ENSG00000229947, ENSG00000230091, ENSG00000230155, ENSG00000230185, ENSG00000230284, ENSG00000230521, ENSG00000231544, ENSG00000231793, ENSG00000232065, ENSG00000232298,
ENSG00000232874, ENSG00000233246, ENSG00000233396, ENSG00000233529, ENSG00000233695, ENSG00000234174, ENSG00000234509, ENSG00000235013, ENSG00000235151, ENSG00000235181, ENSG00000235361, ENSG00000235944, ENSG00000235988, ENSG00000236269, ENSG00000236527, ENSG00000236591, ENSG00000236617, ENSG00000237021, ENSG00000237054, ENSG00000237092, ENSG00000237298, ENSG00000237753, ENSG00000237945, ENSG00000238018, ENSG00000238132,
ENSG00000240050, ENSG00000240180, ENSG00000242244, ENSG00000242337, ENSG00000244879, ENSG00000245322, ENSG00000245552, ENSG00000245904, ENSG00000245910, ENSG00000246250, ENSG00000246263, ENSG00000246889, ENSG00000247317, ENSG00000247324, ENSG00000247735, ENSG00000248537, ENSG00000248996, ENSG00000249189, ENSG00000249249, ENSG00000249673, ENSG00000249786, ENSG00000249881, ENSG00000250222, ENSG00000250651, ENSG00000250938,
ENSG00000251131, ENSG00000253320, ENSG00000253603, ENSG00000253669, ENSG00000254638, ENSG00000254678, ENSG00000254732, ENSG00000254887, ENSG00000254979, ENSG00000255144, ENSG00000255198, ENSG00000255234, ENSG00000255292, ENSG00000255326, ENSG00000255432, ENSG00000255508, ENSG00000255513, ENSG00000255518, ENSG00000255606, ENSG00000255921, ENSG00000255966, ENSG00000256028, ENSG00000256377, ENSG00000256407, ENSG00000256514,
ENSG00000256594, ENSG00000256632, ENSG00000256646, ENSG00000256966, ENSG00000257221, ENSG00000257379, ENSG00000258017, ENSG00000258101, ENSG00000258325, ENSG00000258539, ENSG00000258568, ENSG00000258623, ENSG00000258653, ENSG00000258677, ENSG00000258924, ENSG00000258957, ENSG00000258982, ENSG00000259003, ENSG00000259171, ENSG00000259354, ENSG00000259522, ENSG00000259595, ENSG00000259641, ENSG00000259709, ENSG00000259763,
ENSG00000259826, ENSG00000259867, ENSG00000259953, ENSG00000260018, ENSG00000260031, ENSG00000260219, ENSG00000260233, ENSG00000260352, ENSG00000260498, ENSG00000260729, ENSG00000260735, ENSG00000260806, ENSG00000260861, ENSG00000260927, ENSG00000261067, ENSG00000261202, ENSG00000261242, ENSG00000261416, ENSG00000261423, ENSG00000261459, ENSG00000261471, ENSG00000261485, ENSG00000261886, ENSG00000262633, ENSG00000262660,
ENSG00000262810, ENSG00000262879, ENSG00000263063, ENSG00000263809, ENSG00000263917, ENSG00000263934, ENSG00000264187, ENSG00000264538, ENSG00000264772, ENSG00000264920, ENSG00000266891, ENSG00000266929, ENSG00000267002, ENSG00000267121, ENSG00000267140, ENSG00000267174, ENSG00000267179, ENSG00000267375, ENSG00000267475, ENSG00000267519, ENSG00000267532, ENSG00000267654, ENSG00000267740, ENSG00000267751, ENSG00000268267,
ENSG00000268858, ENSG00000269026, ENSG00000269038, ENSG00000269181, ENSG00000269243, ENSG00000269303, ENSG00000269307, ENSG00000269403, ENSG00000269514, ENSG00000269921, ENSG00000270136, ENSG00000271040, ENSG00000271380, ENSG00000271853, ENSG00000271918, ENSG00000271949, ENSG00000272146, ENSG00000272195, ENSG00000272269, ENSG00000272273, ENSG00000272410, ENSG00000272523, ENSG00000272525, ENSG00000272617, ENSG00000272657,
ENSG00000272662, ENSG00000272721, ENSG00000272741, ENSG00000272752, ENSG00000272822, ENSG00000272888, ENSG00000272931, ENSG00000273004, ENSG00000273015, ENSG00000273154, ENSG00000273155, ENSG00000273184, ENSG00000273734, ENSG00000273812, ENSG00000273870, ENSG00000274075, ENSG00000274430, ENSG00000274760, ENSG00000275033, ENSG00000275674, ENSG00000275981, ENSG00000276784, ENSG00000277108, ENSG00000277188, ENSG00000277496,
ENSG00000277602, ENSG00000277752, ENSG00000277782, ENSG00000278013, ENSG00000278050, ENSG00000278144, ENSG00000278324, ENSG00000278861, ENSG00000278952, ENSG00000279119, ENSG00000279340, ENSG00000279368, ENSG00000279430, ENSG00000279459, ENSG00000279491, ENSG00000279587, ENSG00000279605, ENSG00000279610, ENSG00000279775, ENSG00000279879, ENSG00000279901, ENSG00000280129, ENSG00000280194, ENSG00000280277, ENSG00000280326,
ENSG00000280426, ENSG00000280440, ENSG00000280530, ENSG00000280671, ENSG00000280893, ENSG00000280987, ENSG00000281010, ENSG00000281311, ENSG00000281348, ENSG00000282996, ENSG00000283352, ENTPD1-AS1, ENTPD3-AS1, ENTPD6, ENY2, EP400P1, EPB41L2, EPC1, EPC1-AS1, EPDR1, EPM2AIP1, EPN2-AS1, EPRS1, EPS8, EPSTI1,
ERAL1, ERBIN, ERC1, ERCC1, ERCC3, ERCC6L2, ERCC6L2-AS1, ERGIC2, ERH, ERICH6, ERICH6-AS1, ERLEC1, ERLIN1, ERLIN2, ERMARD, ERN1, ERO1B, ERV3-1, ESF1, ESYT1, ESYT2, ETAA1, ETF1, ETFA, EVI2A,
EVL, EXD1, EXD2, EXD3, EXO1, EXOC1, EXOC5, EXOC8, EXOSC3, EXOSC4, EXOSC6, EXPH5, EXTL3, EXTL3-AS1, EYA3, F12, F2RL3, FAABTP, FABP5P5, FADD, FAF1, FAF2, FAHD2A, FAM110A, FAM114A2,
FAM117A, FAM120AOS, FAM120B, FAM133B, FAM135A, FAM149B1, FAM162A, FAM187A, FAM193A, FAM204A, FAM216A, FAM222B, FAM234A, FAM30A, FAM43A, FAM47E, FAM50B, FAM53B, FAM76A, FAM76B, FAM8A1, FAM91A1, FAN1, FANCG, FANCI,
FANCL, FARS2, FASN, FASTK, FASTKD2, FASTKD5, FAUP4, FBRS, FBRSL1, FBXL12, FBXL17, FBXL5, FBXL9P, FBXO11, FBXO31, FBXO33, FBXO4, FBXO45, FBXO8, FBXW7, FCMR, FCRLA, FEM1B, FER, FGF14-AS2,
FGF14-IT1, FGFR1OP2, FGR, FH, FHIT, FHL1P1, FKBP2, FKTN, FKTN-AS1, FLCN, FLJ13224, FLNA, FLOT1, FLVCR1, FLVCR1-DT, FMC1, FMC1-LUC7L2, FMNL1, FN3KRP, FNBP4, FNDC11, FNDC3B, FNTA, FOS, FOXJ3,
FOXK2, FOXM1, FRA10AC1, FRG1, FRG1-DT, FRG1HP, FRS2, FSAF1, FSCN1, FSIP1, FTH1, FTL, FTO, FUS, FXN, FXR1, FXYD2, FYRD1, G2E3, G3BP2, G6PC3, GABARAP, GABPB1, GABPB2, GADD45A,
GADD45B, GALE, GAN, GANAB, GAPDH, GAR1, GAR1-DT, GARIN5A, GARNL3, GAS2, GAS5, GATC, GATM, GBA1LP, GCA, GCFC2, GCH1, GCSAM, GCSAML, GDF15, GDI2, GEMIN5, GEMIN6, GEMIN7, GET3,
GFI1, GFI1B, GFM2, GGA3, GGCT, GGCX, GGH, GGNBP2, GHITM, GHRL, GID8, GIHCG, GINS1, GLB1L, GLCCI1, GLCE, GLG1, GLI1, GLIPR1, GLIPR1L2, GLMN, GLOD4, GLRX3, GLRX5, GLS,
GLT8D2, GLUD1P3, GLUL, GLYCTK, GM2A, GMFG, GMNN, GMPPA, GNA13, GNAI3, GNAS, GNB1, GNB1-DT, GNG5, GNGT2, GNL3, GNL3L, GNPAT, GOLGA2, GOLGA5, GOLGA8A, GOLGA8B, GON7, GORAB, GORAB-AS1,
GORASP2, GOSR2, GP9, GPALPP1, GPATCH2L, GPATCH3, GPBP1, GPBP1L1, GPER1, GPHRB, GPN2, GPN3, GPR132, GPR137, GPR141, GPR146, GPR15, GPR160, GPR171, GPR18, GPR183, GPR89P, GPRC5C, GPSM3, GPT2,
GPX1, GRAMD1A, GRAP2, GRB2, GRHL3, GRIFIN, GRK4, GRK6, GRPEL2, GSK3B, GSK3B-DT, GSPT1, GSPT2, GSS, GSTCD, GSTM2, GSTO2, GSTP1, GTF2A1, GTF2A1-AS1, GTF2A2, GTF2B, GTF2H3, GTF2H5, GTF2I,
GTF2IRD1P1, GTF3C3, GTF3C6, GTPBP3, GTPBP4, GUCD1, GUF1, GUSBP1, GYPC, GYS1, GZF1, H1-10, H1-2, H1-3, H1-4, H1-5, H2AC10P, H2AC11, H2AC12, H2AC13, H2AC16, H2AC20, H2AC25, H2AC6, H2AX,
H2AZ1, H2AZ2, H2AZ2-DT, H2BC10, H2BC11, H2BC12, H2BC13, H2BC16P, H2BC18, H2BC21, H2BC4, H2BC5, H2BC6, H3-3B, H3C1, H3C10, H3C11, H3C12, H3C13, H3C4, H4C1, H4C12, H4C16, H4C4, H4C8,
H6PD, HACL1, HADHA, HADHB, HAPSTR1, HARS1, HARS2, HASPIN, HAUS6, HAUS8, HAVCR2, HBP1, HBS1L, HCCS, HCCS-DT, HCFC1, HCFC2, HCG27, HCK, HCLS1, HDAC2, HDAC4, HDAC4-AS1, HDAC7, HDAC9,
HDGF, HEATR5A, HEATR5A-DT, HECTD1, HECTD3, HELLS, HELQ, HELZ2, HERC1, HERPUD1, HERPUD2, HERPUD2-AS1, HEXA, HEXA-AS1, HEXIM2, HIF1AN, HILPDA, HILPDA-AS1, HIRA, HIST1H3B, HIVEP1, HLA-A, HLA-B, HLA-C, HLA-DMB,
HLA-DOA, HLA-DPA1, HLA-DPB1, HLA-DQA1, HLA-DRA, HLA-DRB1, HLA-E, HM13, HMBOX1, HMGA1, HMGB1, HMGB2, HMGCL, HMGN1, HMGN4, HMGXB4, HMSD, HNRNPA0, HNRNPA1, HNRNPA1P49, HNRNPA2B1, HNRNPA3, HNRNPAB, HNRNPC, HNRNPDL,
HNRNPF, HNRNPH1, HNRNPH3, HNRNPK, HNRNPR, HNRNPU, HNRNPUL2, HNRNPUL2-BSCL2, HOMER1, HOMER2, HOPX, HOXC4, HPN, HRAS, HS2ST1, HSBP1, HSD11B1L, HSD17B6, HSP90AA1, HSP90AB1, HSP90B1, HSPA5, HSPA5-DT, HSPA8, HSPH1,
HTRA2, HUS1, HUWE1, HYCC1, HYCC2, HYLS1, IARS1, IBTK, ICAM1, ID2, ID2-AS1, IDE, IDH1, IDH3A, IDH3B, IDI1, IDO1, IER3, IER5, IFI16, IFI27L1, IFI30, IFI44L, IFITM1, IFITM2,
IFRD1, IFT22, IFT38, IFT46, IFT74, IGF1R, IGF2BP3, IGFBP7, IGFLR1, IGHD3-10, IGHD4-11, IGHV3-63, IGLV4-69, IGLVI-70, IK, IKBKB, IKBKB-DT, IKZF2, IL12RB1, IL16, IL17RE, IL21R, IL23R, IL27, IL2RG,
IL4I1, IL5, IL5RA, IL6R, IL6R-AS1, ILK, IMP3, IMPA1, IMPDH2, ING1, INKA2, INO80, INO80C, INO80D, INPP5D, INSR, INTS12, INTS13, INTS14, INTS2, INTS4, INTS5, INTS6, INTS6-AS1, INTS6L,
INTS6L-AS1, INTS7, INTS9, INTU, IP6K2, IPO13, IPO4, IPO7, IPPK, IQCB1, IQGAP2, IRAG2, IREB2, IRF3, IRF4, IRF5, IRF7, IRF8, IST1, ISY1, ISY1-RAB43, ITFG2, ITFG2-AS1, ITGA4, ITGA6,
ITGAE, ITGAL, ITGAM, ITGAX, ITGB2, ITGB3BP, ITGB7, ITK, ITM2C, ITPKB-IT1, ITPR1, ITPR1-DT, ITPR2, ITPRIP, ITSN2, IVNS1ABP, IZUMO4, JADE1, JAGN1, JAK3, JAML, JMJD1C, JOSD1, JOSD2, JPT1,
JPX, JSRP1, JTB, JTB-DT, JUN, JUNB, KANSL1, KANSL2, KANSL3, KARS1, KAT5, KAT6B, KAT7, KATNAL2, KAZALD1, KAZALD1-DT, KBTBD4, KBTBD6, KBTBD6-DT, KCNC3, KCNIP2-AS1, KCNK17, KCNQ1OT1, KCTD13, KCTD5,
KCTD7, KDM1A, KDM2A, KDM4A, KDM4C, KHDC4, KIAA0753, KIAA0930, KIAA1191, KIAA1958, KIAA2013, KIF11, KIF13A, KIF18A, KIF20B, KIF2C, KIF5B, KIN, KLF10, KLF13, KLF7, KLHDC4, KLHL6, KLHL9, KLKP1
